Organism: Drosophila melanogaster
Source: Alliance of Genome Resources disease annotations
Evidence codes: IEA electronic annotation

Associated genes (1):
- Ccn (Ccn): marker via orthology, IEA based on Ccn2 (Rno)

Disease: aortic valve insufficiency
An aortic valve disease that is characterized by leaking of the aortic valve of the heart causes blood to flow in the reverse direction during ventricular diastole, from the aorta into the left ventricle.
Identifier: DOID:57
Synonyms: aortic incompetence; aortic insufficiency; Aortic Regurgitation; Aortic Valve Incompetence; aortic valve regurgitation; Corrigan's disease
Parent terms: is a aortic valve disease
